# PC(22:1(13Z)/22:5(4Z,7Z,10Z,13Z,16Z))

Organism: Homo sapiens
Source: Harmonizome dataset HMDB Metabolites of Enzymes
Set type: metabolite
Association: protein-metabolite associations by manual literature curation
Measurement: association by literature curation

Genes (77):
PLA2G2C, ATP11A, PLA2G4E, ATP10D, PNPLA6, PLD4, ATP8B4, PLTP, ATP8A1, PLA2G4C, PCYT1B, PLA2G12A, PLA2G2F, PLD1, PITPNM3, BDH1, LCAT, PLA2G12B, PLA2G5, PEMT, LRAT, PLD6, PLA2G4A, PLA2G1B, ATP10B,
PLSCR4, CEPT1, PCTP, PLA2G6, SGMS1, ATP8B2, PLA2G2A, LPCAT2, ATP8B1, PLD3, ABCB4, PLA2G10, PLB1, SCGB1A1, LYPLA2, PITPNB, PLA2G3, PLSCR1, PLA2G2D, LPCAT1, PLA2G15, ATP10A, PEBP1, ARFGAP1, PCYT1A,
PLA2G2E, PLSCR5, PLA2G4F, PLSCR2, MOGAT2, SGMS2, PLA2G4B, PLD2, LYPLA1, ATP8B3, PEBP4, CHKA, PITPNA, ATP8A2, ATP9A, PLSCR3, CLC, PLCD3, LPCAT3, APOA5, PTDSS1, PLA2G4D, ATP11B, ATP11C, PITPNM1,
CHPT1, PITPNM2

Link: http://www.hmdb.ca/metabolites/HMDB08581
